GO term: respiratory chain complex
Species: Macaca mulatta
Database: Gene Ontology annotations
Description: Any protein complex that is part of a respiratory chain.
Identifier: GO:0098803
Synonyms: respirasome
Parent terms: is a protein-containing complex
Child terms with annotated genes: proton-transporting ATP synthase complex (27); respiratory chain complex I (52); respiratory chain complex II (succinate dehydrogenase) (6); respiratory chain complex III (12); respiratory chain complex IV (25)
Aspect: cellular component
Evidence codes: IBA biological aspect of ancestor

Genes annotated directly (3):
- COX7A1 (cytochrome c oxidase subunit 7A1): part of, IBA
- COX7A2 (cytochrome c oxidase subunit 7A2): part of, IBA
- PL-5283: part of, IBA

Further genes annotated to more specific terms (120):
- A0A1D5QMD2
- A0A1D5RE69
- A0A1D5RG69
- A0A1D5RI93
- A0A5F7Z7D4
- A0A5F7ZJ50
- A0A5F7ZJD3
- A0A5F7ZTZ8
- A0A5F8AHP4
- A0A5F8AJS7
- A0A5F8AKN5
- A0A5K1VQ37
- ATP5F1A (ATP synthase F1 subunit alpha)
- ATP5F1B (ATP synthase F1 subunit beta)
- ATP5F1C (ATP synthase F1 subunit gamma)
- ATP5F1D (ATP synthase F1 subunit delta)
- ATP5F1E (ATP synthase F1 subunit epsilon)
- ATP5MC1 (ATP synthase membrane subunit c locus 1)
- ATP5MC2 (ATP synthase membrane subunit c locus 2)
- ATP5MC3 (ATP synthase membrane subunit c locus 3)
- ATP5ME (ATP synthase membrane subunit e)
- ATP5MG (ATP synthase membrane subunit g)
- ATP5MJ (ATP synthase membrane subunit j)
- ATP5PB (ATP synthase peripheral stalk-membrane subunit b)
- ATP5PD (ATP synthase peripheral stalk subunit d)
- ATP5PF (ATP synthase peripheral stalk subunit F6)
- ATP6 (ATP synthase F0 subunit 6)
- ATP8 (ATP synthase F0 subunit 8)
- COX1 (cytochrome c oxidase subunit I)
- COX2 (cytochrome c oxidase subunit II)
- COX3 (cytochrome c oxidase subunit III)
- COX4I1 (cytochrome c oxidase subunit 4I1)
- COX4I2 (cytochrome c oxidase subunit 4I2)
- COX5A (cytochrome c oxidase subunit 5A)
- COX5B (cytochrome c oxidase subunit 5B)
- COX6A2 (cytochrome c oxidase subunit 6A2)
- COX6B1 (cytochrome c oxidase subunit 6B1)
- COX6B2 (cytochrome c oxidase subunit 6B2)
- COX6C (cytochrome c oxidase subunit 6C)
- COX7A2L (cytochrome c oxidase subunit 7A2 like)
- COX7B (cytochrome c oxidase subunit 7B)
- COX7B2 (cytochrome c oxidase subunit 7B2)
- COX7C (cytochrome c oxidase subunit 7C)
- COX8A (cytochrome c oxidase subunit 8A)
- COX8C (cytochrome c oxidase subunit 8C)
- COXFA4 (cytochrome c oxidase associated subunit FA4)
- CYC1 (cytochrome c1)
- CYTB (cytochrome b)
- DONSON (DNA replication fork stabilization factor DONSON)
- F6ZYK2
- F7ALL9
- F7EJW4
- F7GMK9
- KCTD14 (potassium channel tetramerization domain containing 14)
- LOC114669847
- LOC693506 (NADH dehydrogenase [ubiquinone] iron-sulfur protein 5)
- LOC696956
- LOC699117 (ATP synthase subunit d, mitochondrial-like)
- LOC700087
- LOC701966 (succinate dehydrogenase cytochrome b560 subunit, mitochondrial)
- LOC702309 (succinate dehydrogenase cytochrome b560 subunit, mitochondrial)
- LOC705178 (cytochrome b-c1 complex subunit Rieske, mitochondrial)
- LOC706691 (ATP synthase, H+ transporting, mitochondrial Fo complex, subunit C3 (subunit 9)-like)
- LOC707227
- LOC707476 (ATP synthase, H+ transporting, mitochondrial Fo complex, subunit C1 (subunit 9)-like)
- LOC711326 (succinate dehydrogenase complex, subunit D, integral membrane protein)
- LOC721639 (NADH dehydrogenase [ubiquinone] iron-sulfur protein 2, mitochondrial pseudogene)
- MT-CO2
- ND1 (NADH dehydrogenase subunit 1)
- ND2 (NADH dehydrogenase subunit 2)
- ND3 (NADH dehydrogenase subunit 3)
- ND4 (NADH dehydrogenase subunit 4)
- ND4L (NADH dehydrogenase subunit 4L)
- ND5 (NADH dehydrogenase subunit 5)
- NDUFA1 (NADH:ubiquinone oxidoreductase subunit A1)
- NDUFA10 (NADH:ubiquinone oxidoreductase subunit A10)
- NDUFA11 (NADH:ubiquinone oxidoreductase subunit A11)
- NDUFA12 (NADH:ubiquinone oxidoreductase subunit A12)
- NDUFA13 (NADH:ubiquinone oxidoreductase subunit A13)
- NDUFA2 (NADH:ubiquinone oxidoreductase subunit A2)
- NDUFA3 (NADH:ubiquinone oxidoreductase subunit A3)
- NDUFA5 (NADH:ubiquinone oxidoreductase subunit A5)
- NDUFA6 (NADH:ubiquinone oxidoreductase subunit A6)
- NDUFA8 (NADH:ubiquinone oxidoreductase subunit A8)
- NDUFAB1 (NADH:ubiquinone oxidoreductase subunit AB1)
- NDUFAF2 (NADH:ubiquinone oxidoreductase complex assembly factor 2)
- NDUFB1 (NADH:ubiquinone oxidoreductase subunit B1)
- NDUFB10 (NADH:ubiquinone oxidoreductase subunit B10)
- NDUFB11 (NADH:ubiquinone oxidoreductase subunit B11)
- NDUFB2 (NADH:ubiquinone oxidoreductase subunit B2)
- NDUFB3 (NADH:ubiquinone oxidoreductase subunit B3)
- NDUFB4 (NADH:ubiquinone oxidoreductase subunit B4)
- NDUFB5 (NADH:ubiquinone oxidoreductase subunit B5)
- NDUFB7 (NADH:ubiquinone oxidoreductase subunit B7)
- NDUFB8 (NADH:ubiquinone oxidoreductase subunit B8)
- NDUFB9 (NADH:ubiquinone oxidoreductase subunit B9)
- NDUFC1 (NADH:ubiquinone oxidoreductase subunit C1)
- NDUFC2 (NADH:ubiquinone oxidoreductase subunit C2)
- NDUFS1 (NADH:ubiquinone oxidoreductase core subunit S1)
- NDUFS2 (NADH:ubiquinone oxidoreductase core subunit S2)
- NDUFS3 (NADH:ubiquinone oxidoreductase core subunit S3)
- NDUFS4 (NADH:ubiquinone oxidoreductase subunit S4)
- NDUFS6 (NADH:ubiquinone oxidoreductase subunit S6)
- NDUFS7 (NADH:ubiquinone oxidoreductase core subunit S7)
- NDUFS8 (NADH:ubiquinone oxidoreductase core subunit S8)
- NDUFV1 (NADH:ubiquinone oxidoreductase core subunit V1)
- NDUFV2 (NADH:ubiquinone oxidoreductase core subunit V2)
- NDUFV3 (NADH:ubiquinone oxidoreductase subunit V3)
- PRPF31 (pre-mRNA processing factor 31)
- SDHA (succinate dehydrogenase complex flavoprotein subunit A)
- SDHC (succinate dehydrogenase complex subunit C)
- SDHD (succinate dehydrogenase complex subunit D)
- UQCR11 (ubiquinol-cytochrome c reductase, complex III subunit XI)
- UQCRB (ubiquinol-cytochrome c reductase binding protein)
- UQCRC1 (ubiquinol-cytochrome c reductase core protein 1)
- UQCRC2 (ubiquinol-cytochrome c reductase core protein 2)
- UQCRFS1 (ubiquinol-cytochrome c reductase, Rieske iron-sulfur polypeptide 1)
- UQCRH (ubiquinol-cytochrome c reductase hinge protein)
- UQCRQ (ubiquinol-cytochrome c reductase complex III subunit VII)
- YJEFN3 (YjeF N-terminal domain containing 3)
